Organism: Mus musculus
Source: miEAA, miRTarBase mature

microRNAs (7):
- mmu-miR-3064-5p
- mmu-miR-129-2-3p
- mmu-miR-3085-3p
- mmu-miR-1896
- mmu-miR-129-1-3p
- mmu-miR-124-5p
- mmu-miR-124-3p

microRNA set: Cdh1
